# TBX21 (T-box transcription factor 21)

Organism: Homo sapiens
Source: ChEA3, GTEx co-expression library
Content: the 300 genes whose expression follows the factor's most closely across GTEx samples

Co-expressed genes (300):
PYHIN1 CD247 FCRL6 NCR3 SAMD3 KLRD1 CTSW FASLG GZMM ZAP70 CD96 CD244 NKG7 CD7 PRF1 GZMB SH2D2A IL12RB1 LCK KLRK1 ITGAL PCED1B-AS1 HCST KLRB1 KLRF1
CD3E DOK2 KLRG1 GZMH CD160 TIGIT GZMA SLA2 CD40LG CYTIP CD6 IL2RG CD5 TXK LINC02481 CD2 ANXA2R SH2D1A DENND1C TMIGD2 RUNX3 TSPAN32 PATL2 IL2RB XCL2
LIM2 UBASH3A KCNA3 CD3D FMNL1 KIR3DL2 HSH2D RASAL3 ABI3 SLFN12L LCP2 CARD11 GZMK SIGLEC17P LY9 ZBP1 CD8B TAGAP NCR1 GNLY SHISAL2A CD3G KIR3DX1 CD300A HLA-B
ARHGAP45 STK10 NFKBID AKNA GRAP2 NMUR1 ITK PTPRCAP TBC1D10C KIR2DL3 SYTL3 GNGT2 ICOS MYO1G SIRPG KIR3DL1 AOAH CD8A RELT TRAT1 GTPBP1 KLRC4 SEPTIN1 RNF166 TNFRSF1B
PIK3R5 SKAP1 HBA2 EOMES APOBEC3D ZNF394 ACAP1 KLRC1 PTPN7 TGFB1 ADGRG5 TRAF3IP3 CCR4 HBB RAC2 XCL1 WIPF1 HCAR3 SCML4 KLRC3 PLEK ITGB2-AS1 ARAP1-AS2 ZNF831 SIPA1
ITGB7 CD37 RHOF KIR2DL1 IKZF1 OSM LSP1 LINC02384 CARD19 C11orf21 GFI1 INPP5D THEMIS PRSS57 PLAUR CD300LB PSTPIP1 APOBEC3G CXCR4 C5AR1 TSPOAP1-AS1 FLT3LG SH2D1B HAVCR2 HBD
CD101 LIMD2 NLRC3 ISG20 TCF7 LAIR2 WAS DOCK2 CORO7 CACNA1C-AS2 DHX34 CD28 FERMT3 ARHGAP4 PLCB2 S1PR5 ADAM8 NINJ1 HLA-A SPNS3 H1-3 DEF6 PDE6G CD300E CCR5
SASH3 SNX20 HCAR2 CXCR3 SLAMF6 LAX1 LINC01882 MICB RHOH KIR2DL4 FGD3 LINC00299 PILRA KIR2DS4 FCN1 VAV1 ZNF80 ANKRD44 GMIP ARHGEF1 TREM1 ARHGAP25 FXYD5 RRN3P2 LAPTM5
IL27RA DENND2D IFNL1 ARHGAP9 LINC02273 RUBCNL ARL4C LINC00861 PARVG PRAM1 H1-4 PDCD1 ARRB2 GPSM3 ASTL IL10RA RAB44 GRK6 GPR171 GPR18 TNFSF8 FYB1 THEMIS2 SIGLEC7 STK4
NRROS HBA1 PTPN22 MAP4K2 CEACAM3 GPR25 BIN2 DEDD2 SP110 RIN3 P2RY8 LINC02325 H2AC20 CRTC2 MXD1 ITGB2 LINC00402 UCP2 IFNG RINL MEFV DUSP2 RNASEK APOBEC3H GPR65
CD300C IFI30 MAP4K1 UNC13D SP140 R3HDM4 FCAR GFI1B SIT1 LAG3 LYN ADGRE5 TNFRSF9 SH3BGRL3 ARHGAP30 COTL1 TMC8 HDAC10 BCORP1 FOXP3 RMC1 MFNG LINC02561 RHOG APOBR
CXorf38 RNF113A ADGRG3 PPCDC PADI4 GPR174 LST1 CLC GPR132 FCGR3A CD86 STK17B IL24 TBC1D25 PTPRC CARD9 MCOLN1 ARAP1 CX3CR1 LINC00528 SNORD35B CERKL GATA1 NLRP3 GLA
